hsa-miR-3159
Homo sapiens, Harmonizome dataset TargetScan Predicted Nonconserved microRNA Targets

Link: http://www.targetscan.org/cgi-bin/targetscan/vert_70/targetscan.cgi?mirg=hsa-miR-3159
Set type: microRNA
Association: target gene-microRNA associations predicted using nonconserved miRNA seed sequences
Measurement: association by computational motif search

Genes (338):
PHF6 NID2 C1orf53 THAP9 TESMIN NUDCD1 STK3 URB2 PPP5D1P SETD3 CSTF3 RP2 SCLT1 MLF1 RLIG1 SLC25A31 BBS7 LTN1 IKBIP GYG1 EFHC2 KRTAP19-3 SORCS1 HENMT1 CR2
ELAC1 SGMS1 ENTPD7 SLC6A15 MRPL35 NPFFR2 IQCJ PPARA TMEM38B ZMAT4 PLA2G12A SLC4A10 BPNT1 CEP85L PUM1 IFI16 ZNF506 MAN2A2 DSCC1 HMGXB4 AMN1 FCGR1A GABRA6 APOBEC4 GUCY1A2
TRPC3 AIG1 BPIFC ARL8B CENPK GALK2 COL26A1 OST4 OCLM ANKRD7 FADD GDPD4 RAB3GAP1 ZDHHC20 GLTP PEX5L EEIG2 GAS1 ZNF461 DACH1 SEC31A CUX2 MYF5 SACS RNPEP
FAM171A1 ZNF500 FNIP2 ATG4C KANK2 RBM8A PPP1R11 ADH1B ASB4 LHFPL2 NDRG3 PIGM TCF12 GATAD2A MREG ODR4 WARS2 PTPN3 MTRF1L ASTE1 HOXA1 ZNF25 EXPH5 GABRG2 CATSPERE
NAAA DISP2 FNBP4 ZNF345 ADH6 SMCR8 BMS1 STON1-GTF2A1L COPS7A GOLM1 CLEC6A WNK3 NR2C1 GBP5 KARS1 LRRC7 TRDMT1 PI15 PTPRO DHX33 CPOX MMP19 CPA3 DDX52 PCDHB11
SYAP1 XKR9 TINF2 ETFRF1 DCLRE1C GABPB2 CDR2 TOX GLUL SEC24A PDE11A METTL4 FRMPD2 SYDE2 CCNYL1 CHD8 NEK1 SLC38A2 GNAL RAD51 NUDT12 BHLHE22 FAM241A ARHGEF10 LPAR4
CDH8 DENND1B DISC1 RSL1D1 BAALC AMFR CAPRIN2 ZFP62 ADD1 SLCO1A2 MRPS11 ZCRB1 MUC7 FBXO33 BTC RSBN1 ARHGAP29 TMEM163 VPS13B TEP1 VPS13A EPS8 ENOSF1 RSPO2 SUCLG2
THAP10 PMP2 PIP5KL1 TMPRSS11BNL AGTR2 ZNF763 FAM114A1 RUNX1 ANKRD46 TMEM38A PPM1K NRG4 ARFGEF3 SANBR FRMD3 DNMT3B COL16A1 ZMYM6 UFL1 CST11 CCNG1 DPH5 BNIPL SLC16A14 SOCS6
POGZ TMOD2 ZNF551 LUM SLC4A5 PTBP3 ZNF554 TBC1D19 MAP3K5 CKAP2 F9 VCAN PRDM1 CNGB1 APCDD1L DENND3 TRPM1 TMPRSS11A ZFP91 SLC25A21 CHRNG G6PC2 RTKN2 DHX38 RRM2B
ZBTB6 TOM1L1 DERL1 TMEM255A YTHDF1 ARHGEF12 UNC45B YAP1 PHAF1 ZNF624 CEP350 ABCA9 ZNF708 DIAPH3 HNMT PPM1B LIN28A ESPL1 SLFN13 NUS1 CLCA2 CAMLG MFSD11 APOBEC3H KLF8
GNA12 IFNG OBSL1 NLRP12 ZNF136 LCLAT1 GNPNAT1 ATP11B KRIT1 PRELID2 NAA16 REXO1L1P PRR16 ALKBH4 SFMBT1 RBM45 KCNIP4 BTN1A1 ARL1 CEP112 KIAA1143 ISG20L2 SLC40A1 LSMEM2 CD5L
MBD3L1 ENTPD4 COL12A1 HAUS2 GP6 DDT ABCB10 SOCS4 SFRP4 PRSS12 PLS1 NCAN PLEKHG7 TREML4 ZNF331 MAP4 SERTM1 GOLGA6L1 NR1D2 ZNF12 TMEM107 VPS41 SNAI2 RPL38 GPR34
BTG1 SLC16A4 LURAP1L OR4K1 USP49 LGALS8 SMC2 ECM2 ZNF304 FAM151B GOLGA6L6 SLFN11 EGLN1 LNPK TRHDE PCDHB6 CRISPLD1 EPHA3 FANCD2 PDE4A PROSER3 LRG1 VEZF1 MYEOV GYS2
PBLD ZXDC SRSF12 MBOAT2 ZNF385C RAB20 TPM2 RAB42 GLB1L3 FBXL13 ZNF785 FAM161B TMEM236
